ERG: Reduced dark-adapted b-wave amplitude
Homo sapiens, Human Phenotype Ontology gene annotations

A dark-adapted bright flash electroretinogram in which the b-wave that is of markedly lower amplitude than the associated a-wave.

Identifier: HP:0007984
Synonyms: Electronegative ERG; Electroretinogram: reduced b-wave amplitude; Reduced amplitude of dark-adapted bright flash electroretinogram b-wave; Reduced electroretinogram rod b-wave; Reduced ERG amplitude of b-wave
Parent terms: is a Abnormal amplitude of dark-adapted bright flash electroretinogram

Genes with this phenotype in their diseases (9):
- LRIT3 (leucine rich repeat, Ig-like and transmembrane domains 3): congenital stationary night blindness 1F (OMIM:615058, 1/2)
- CABP4 (calcium binding protein 4): cone-rod synaptic disorder, congenital nonprogressive (OMIM:610427)
- RLBP1 (retinaldehyde binding protein 1): Bothnia retinal dystrophy (ORPHA:85128, occasional)
- CACNA1F (calcium voltage-gated channel subunit alpha1 F): congenital stationary night blindness 2A (OMIM:300071, 7/7)
- RS1 (retinoschisin 1): X-linked retinoschisis (ORPHA:792, frequent); X-linked retinoschisis (OMIM:312700)
- ABCA4 (ATP binding cassette subfamily A member 4): cone-rod dystrophy 3 (OMIM:604116)
- GRK1 (G protein-coupled receptor kinase 1): Oguchi disease (ORPHA:75382, very frequent)
- CACNA2D4 (calcium voltage-gated channel auxiliary subunit alpha2delta 4): retinal cone dystrophy 4 (OMIM:610478)
- SAG (S-antigen visual arrestin): Oguchi disease (ORPHA:75382, very frequent)
